Organism: Homo sapiens
Source: ChEA3 tissue library, lymphatic
Content: genes co-expressed with the factor in samples of this tissue

Co-expressed genes (300):
FAM43B, CD248, PLIN4, NGFR, C2orf66, CALB2, BARX1, CBLN4, IGKV1OR10-1, HAS1, VASN, PLIN1, CRISPLD2, LEP, IGHV3OR15-7, COL6A1, RP11-116B13.1, AQP7P5, CILP2, AQP7P4, C1R, GPD1, ADAMTS15, ADAMTS4, THY1,
COL6A2, SYPL2, TRARG1, AVPR1A, C11orf96, C1S, COL16A1, CCDC80, AQP7, TNMD, BOC, IGHV3-65, PLAAT5, LRP3, MRAS, FSTL3, STEAP4, PKDCC, LURAP1L, GFPT2, IGFBP4, SLIT3, ITGA7, TIMP4, OSR1,
HTRA3, PDGFRB, ENTPD2, IL1RAPL2, COL5A1, LEFTY1, ITIH5, GYG2, IGHV1-45, SNAI1, MEDAG, FAM20C, SFRP2, FSTL1, SERPING1, ECRG4, ISLR, PHLDB1, AKR1C1, RDH5, INHBB, PNPLA2, MGST1, FOXS1, IGFBP5,
PHLDA3, C1orf198, HS6ST1, SMOC2, RETSAT, ZNF503, C1QTNF1, ERRFI1, CYGB, HAS2, ANGPTL4, CYP4F24P, PMEPA1, HSPB6, TMEM119, MATN4, SPSB1, SLC20A2, NNMT, ADRA2A, CD99L2, PENK, HSD3B7, RDH10, CCN4,
SLC7A10, SCARF2, MAP3K6, TMEM132E, CDHR5, TWIST2, AQP1, DIO3, TEAD3, VWA1, SLC16A2, GRIA3, THBS4, LTBP4, CTIF, LPL, ELN, NR4A3, TGFB3, CDIPT, EPDR1, NLGN2, TMEM278, RP11-407P15.2, OLFML2B,
RP11-812E19.14, BGN, GASK1A, HDC, ASAP3, GHR, SLC19A2, PLPPR4, COL5A3, SPRY1, AOC3, CILP, CNOT12, CHST3, SCN4B, TMEM151A, NUCB1, CYS1, ADAMTS10, SIK2, PROS1, ANKRD65, OBSL1, CA12, INHBE,
SCARB1, C4A, CEP170B, COL14A1, FBLN2, NFIX, MYBPHL, TPSP2, ADAMTSL2, TGFBI, CH507-42P11.8, DRD1, ARTN, FNDC4, ID4, NFATC4, SLC22A12, RTL5, ABL1, DEPP1, CTD-2139B15.1, SERPINA3, CGREF1, RPRML, TMEM176A,
WNT4, TNFRSF1A, EFEMP2, LUM, MXRA8, HRC, CTD-2005D20.1, SDC2, ASPNAT, CTSLP8, CEBPB, SOD3, SERPINA1, GLI2, PRR23D2, TPSG1, H6PD, PRR23D1, PLVAP, TNS2, A2M, PDE1C, CCDC177, HSD17B6, EPHX1,
AKR1C3, SLC28A1, SLC5A6, HPD, BCAM, GPX2, GABRE, FGF18, DACT1, IGHV1-68, RND3, KANK4, CFI, LIPE, CDC42EP1, HSPB7, PCSK1, AKR1C2, C16orf89, RBPMS, ADH1B, RTKN, PALM3, SLC2A10, IGF2,
ALAD, FBXO17, RARA, TGM3, ADAMTSL4, ZCCHC24, METRN, CPLX2, MAT2A, CHRD, MYOM1, AC084121.17, PCOLCE2, APOE, SP5, EDNRA, LBP, IGKV1OR9-1, CIDEC, QPRT, PLA2G2A, TMT1B, SPATA25, C1QTNF4, AMN,
DEFB1, PC, SEZ6L2, ALDH2, GCNT1P4, NEURL1B, CCDC3, CDC42EP4, AEBP1, DIO2, VTN, EMILIN1, NHERF2, CAMK2N1, PID1, GLIS2, THRSP, BDKRB2, SORCS2, CIMIP2C, SDC1, VEGFA, ADGRA2, ADCY5, TRIB1,
SGCG, HEPN1, RXRG, PRICKLE2, C4B, B3GNT9, BHMT2, EGFR, SORBS1, SPTSSA, TMEM37, RBPMS2, SUSD2, CRYAB, FBLN5, ANGPT1, DKK2, LRP1, C3orf36, FGFR4, FZD8, ARC, CXCL14, PGRMC1, MGLL

Transcription factor: HEYL (hes related family bHLH transcription factor with YRPW motif like)
